Set: PMC9279158-41588 2022 1100 MOESM3 ESM.xlsx-Supplementary Table 14-iCMS3 Up
Species: Homo sapiens
Database: Enrichr library Rummagene signatures
Study: PMC9279158
Set type: gene sets mined from supplementary tables of open-access papers
Resource: https://rummagene.com/

Labelled up (75):
- ADAM9 (ADAM metallopeptidase domain 9)
- AGRN (agrin)
- ANXA1 (annexin A1)
- AOPEP (aminopeptidase O (putative))
- AQP3 (aquaporin 3 (Gill blood group))
- ATL3 (atlastin GTPase 3)
- ATP1B1 (ATPase Na+/K+ transporting subunit beta 1)
- BNIP3L (BCL2 interacting protein 3 like)
- CA9 (carbonic anhydrase 9)
- CCN1 (cellular communication network factor 1)
- CD55 (CD55 molecule (Cromer blood group))
- CDC42EP1 (CDC42 effector protein 1)
- CDKN2A (cyclin dependent kinase inhibitor 2A)
- CFD (complement factor D)
- CLU (clusterin)
- COL16A1 (collagen type XVI alpha 1 chain)
- COXFA4L2 (cytochrome c oxidase hypoxia associated subunit FA4L2)
- CTNNBIP1 (catenin beta interacting protein 1)
- DEPP1 (DEPP autophagy regulator 1)
- DNAJC10 (DnaJ heat shock protein family (Hsp40) member C10)
- DPYSL2 (dihydropyrimidinase like 2)
- DUSP4 (dual specificity phosphatase 4)
- EGLN3 (egl-9 family hypoxia inducible factor 3)
- EPS8L1 (EPS8 signaling adaptor L1)
- F3 (coagulation factor III, tissue factor)
- FUT8 (fucosyltransferase 8)
- GFUS (GDP-L-fucose synthase)
- KDELR3 (KDEL endoplasmic reticulum protein retention receptor 3)
- KLK11 (kallikrein related peptidase 11)
- KRT7 (keratin 7)
- LIPG (lipase G, endothelial type)
- LPIN1 (lipin 1)
- LYZ (lysozyme)
- ME1 (malic enzyme 1)
- MMP7 (matrix metallopeptidase 7)
- MNDA (myeloid cell nuclear differentiation antigen)
- MUC17 (mucin 17, cell surface associated)
- MUC5AC (mucin 5AC, oligomeric mucus/gel-forming)
- MYOF (myoferlin)
- PFKP (phosphofructokinase, platelet)
- PMP22 (peripheral myelin protein 22)
- PPP6R1 (protein phosphatase 6 regulatory subunit 1)
- PRSS1 (serine protease 1)
- PRSS2 (serine protease 2)
- PRSS3 (serine protease 3)
- PRSS3P2 (PRSS3 pseudogene 2)
- PYHIN1 (pyrin and HIN domain family member 1)
- RAB15 (RAB15, member RAS oncogene family)
- RAMP1 (receptor activity modifying protein 1)
- RASL11A (RAS like family 11 member A)
- REG3A (regenerating family member 3 alpha)
- REG3G (regenerating family member 3 gamma)
- RGS10 (regulator of G protein signaling 10)
- RGS2 (regulator of G protein signaling 2)
- S100A13 (S100 calcium binding protein A13)
- SDR16C5 (short chain dehydrogenase/reductase family 16C member 5)
- SERPINB5 (serpin family B member 5)
- SEZ6L2 (seizure related 6 homolog like 2)
- STIM2 (stromal interaction molecule 2)
- SYTL1 (synaptotagmin like 1)
- TFF1 (trefoil factor 1)
- TFF2 (trefoil factor 2)
- TM4SF4 (transmembrane 4 L six family member 4)
- TMEM92 (transmembrane protein 92)
- TNFRSF10A (TNF receptor superfamily member 10a)
- TNFRSF10B (TNF receptor superfamily member 10b)
- TNFRSF10C (TNF receptor superfamily member 10c)
- TNFRSF10D (TNF receptor superfamily member 10d)
- TPGS1 (tubulin polyglutamylase complex subunit 1)
- TRIM29 (tripartite motif containing 29)
- TVP23B (trans-golgi network vesicle protein 23 homolog B)
- TVP23C (trans-golgi network vesicle protein 23 homolog C)
- TVP23C-CDRT4 (TVP23C-CDRT4 readthrough)
- TYMP (thymidine phosphorylase)
- WARS1 (tryptophanyl-tRNA synthetase 1)
